Organism: Xenopus tropicalis
Source: Gene Ontology annotations
Aspect: biological process
Evidence codes: IBA biological aspect of ancestor; IEA electronic annotation

Genes annotated directly (5):
- LOC100497949 (trace amine-associated receptor 4): involved in, IBA
- htr1e (5-hydroxytryptamine (serotonin) receptor 1E, G protein-coupled): acts upstream of or within, IEA | involved in, IBA
- LOC100496115 (trace amine-associated receptor 1): involved in, IBA
- LOC100494476 (rhodopsin, GQ-coupled a): involved in, IBA
- htr1f (5-hydroxytryptamine (serotonin) receptor 1F, G protein-coupled): acts upstream of or within, IEA | involved in, IBA

GO term: adenylate cyclase-inhibiting serotonin receptor signaling pathway
An adenylate cyclase-inhibiting G protein-coupled receptor signaling pathway initiated by serotonin binding to its receptor, and ending with the regulation of a downstream cellular process.
Identifier: GO:0007198
Synonyms: serotonin receptor, adenylate cyclase inhibiting pathway
Parent terms: is a adenylate cyclase-inhibiting G protein-coupled receptor signaling pathway; is a G protein-coupled serotonin receptor signaling pathway
